PMC9538974-JCB 202111137 TableS3.xlsx-AD16 EX527 Down Genes GO BP-Unnamed 22
Homo sapiens, Enrichr library Rummagene signatures

Study: PMC9538974
Set type: gene sets mined from supplementary tables of open-access papers
Resource: https://rummagene.com/

Labelled down (16):
- CAT (catalase)
- COL1A2 (collagen type I alpha 2 chain)
- CSPG4 (chondroitin sulfate proteoglycan 4)
- HADH (hydroxyacyl-CoA dehydrogenase)
- HMGCR (3-hydroxy-3-methylglutaryl-CoA reductase)
- LGMN (legumain)
- PNP (purine nucleoside phosphorylase)
- PRKCE (protein kinase C epsilon)
- PSMA3 (proteasome 20S subunit alpha 3)
- PSMB3 (proteasome 20S subunit beta 3)
- PSME3 (proteasome activator subunit 3)
- PTGES (prostaglandin E synthase)
- RBP4 (retinol binding protein 4)
- STAR (steroidogenic acute regulatory protein)
- TIMP1 (TIMP metallopeptidase inhibitor 1)
- TMSB4X (thymosin beta 4 X-linked)
